# positive regulation of oxidative phosphorylation

Organism: Bos taurus
Source: Gene Ontology annotations
Aspect: biological process
Evidence codes: IEA electronic annotation

Any process that activates or increases the frequency, rate or extent of oxidative phosphorylation.

Genes annotated directly (2):
- SIRT3 (sirtuin 3): involved in, IEA
- VCP (valosin containing protein): involved in, IEA

Identifier: GO:1903862
Synonyms: positive regulation of respiratory-chain phosphorylation; up regulation of oxidative phosphorylation; up regulation of respiratory-chain phosphorylation; up-regulation of oxidative phosphorylation; up-regulation of respiratory-chain phosphorylation; upregulation of oxidative phosphorylation
Parent terms: is a regulation of oxidative phosphorylation; is a positive regulation of cellular respiration
Regulates: positively regulates oxidative phosphorylation
